KIAA1328 (Homo sapiens): relations recorded in curated interaction databases

KIAA1328 interacts with AMOT (BioGRID) [PMID 32296183]; ANKS1A (BioGRID) [PMID 32296183]; APC (IntAct/BioGRID) [PMID 20936779, 33961781]; ATG5 (IntAct/BioGRID) [PMID 32296183]; BYSL (IntAct) [PMID 32296183]; CARD9 (IntAct/BioGRID) [PMID 32296183]; CCDC102A (BioGRID) [PMID 33961781]; CCDC13 (IntAct/BioGRID) [PMID 32296183]; CCDC14 (IntAct/BioGRID) [PMID 26496610, 34079125]; CCDC17 (IntAct) [PMID 32296183]; CCHCR1 (IntAct) [PMID 32296183]; CDC14A (IntAct/BioGRID) [PMID 27880917]; CENPP (IntAct/BioGRID) [PMID 32296183]; CEP135 (IntAct/BioGRID) [PMID 26496610, 34079125]; CEP290 (IntAct/BioGRID) [PMID 32296183]; CEP43 (IntAct/BioGRID) [PMID 26496610]; CFAP206 (IntAct/BioGRID) [PMID 32296183]; CLCNKA (IntAct) [PMID 32296183]; COPB1 (IntAct/BioGRID) [PMID 32296183]; CYTH4 (IntAct) [PMID 32296183]; DEF6 (IntAct/BioGRID) [PMID 32296183]; EAF1 (IntAct/BioGRID) [PMID 32296183]; EDEM2 (BioGRID) [PMID 33961781]; EEF2KMT (IntAct/BioGRID) [PMID 32296183]; ENKD1 (IntAct) [PMID 32296183].
KIAA1328 interacts with FAM161A (IntAct/BioGRID) [PMID 32296183]; FAM161B (IntAct/BioGRID) [PMID 32296183]; GOLGA1 (IntAct/BioGRID) [PMID 32296183]; HNRNPL (BioGRID) [PMID 28611215]; IFT74 (IntAct) [PMID 32296183]; LMO1 (IntAct/BioGRID) [PMID 32296183]; LNX1 (IntAct/BioGRID) [PMID 32296183]; MIPOL1 (IntAct) [PMID 32296183]; MTMR9 (IntAct/BioGRID) [PMID 32296183]; NDC80 (BioGRID) [PMID 34079125]; NEK6 (IntAct/BioGRID) [PMID 32296183]; OFD1 (IntAct/BioGRID) [PMID 26496610]; PCM1 (IntAct/BioGRID) [PMID 26638075, 34079125]; PICK1 (IntAct/BioGRID) [PMID 32296183]; PKN1 (IntAct/BioGRID) [PMID 32296183]; PRKAA2 (IntAct/BioGRID) [PMID 32296183]; RET (BioGRID) [PMID 26638075, 34079125]; SYCE1L (BioGRID) [PMID 32296183]; TRIOBP (BioGRID) [PMID 33961781]; TSG101 (IntAct/BioGRID) [PMID 32296183]; TSGA10 (IntAct/BioGRID) [PMID 32296183]; TSTD2 (IntAct) [PMID 32296183]; TTC23 (IntAct/BioGRID) [PMID 32296183]; TXLNA (IntAct/BioGRID) [PMID 32296183]; TXLNB (IntAct/BioGRID) [PMID 32296183].
KIAA1328 interacts with ZGPAT (IntAct/BioGRID) [PMID 32296183]; ZNF417 (IntAct) [PMID 32296183].